# eo dendrite

Organism: Drosophila melanogaster
Source: FlyBase phenotype annotations (phenotypic class, or the anatomical structure affected)

Dendrite of an eo neuron, that innervates the cuticular external sensory structure of that sensillum.

Genes whose perturbation gives this phenotype (1):
- Sox15 (Sox box protein 15): Sox15<4AA> PMID:19232522

Identifier: FBbt:00005175
Parent terms: is a dendrite; part of eo neuron
